CNOT3 (CCR4-NOT transcription complex subunit 3) (part 1 of 4)
Homo sapiens, TFLink, small- and large-scale evidence

Targets (14145):
A1BG, AAAS, AACS, AADAT, AAGAB, AAK1, AAMDC, AAMP, AANAT, AAR2, AARD, AARS1, AARS2, AARSD1, AASDH, AASDHPPT, AATF, ABAT, ABCA1, ABCA13, ABCA2, ABCA3, ABCA5, ABCA7, ABCB10,
ABCB4, ABCB6, ABCB7, ABCB8, ABCB9, ABCC1, ABCC10, ABCC11, ABCC12, ABCC3, ABCC4, ABCC5, ABCC6, ABCC8, ABCC9, ABCD1, ABCD3, ABCE1, ABCF1, ABCF2, ABCF3, ABCG1, ABCG2, ABCG4, ABHD1,
ABHD10, ABHD11, ABHD12, ABHD12B, ABHD13, ABHD14A, ABHD14A-ACY1, ABHD14B, ABHD15, ABHD16A, ABHD16B, ABHD17A, ABHD17B, ABHD17C, ABHD18, ABHD2, ABHD3, ABHD4, ABHD5, ABHD6, ABHD8, ABI1, ABI2, ABI3, ABITRAM,
ABL1, ABL2, ABLIM2, ABLIM3, ABR, ABRAXAS1, ABT1, ABTB1, ABTB2, ABTB3, ACAA1, ACAA2, ACACA, ACACB, ACAD10, ACAD11, ACAD8, ACAD9, ACADL, ACADM, ACADS, ACADSB, ACADVL, ACAN, ACAP1,
ACAP2, ACAP3, ACAT1, ACAT2, ACBD3, ACBD4, ACBD5, ACBD6, ACBD7, ACCS, ACD, ACE, ACER1, ACER2, ACER3, ACHE, ACIN1, ACKR2, ACKR3, ACLY, ACO1, ACO2, ACOT1, ACOT11, ACOT12,
ACOT13, ACOT2, ACOT4, ACOT7, ACOT8, ACOT9, ACOX1, ACOX2, ACOX3, ACOXL, ACP1, ACP2, ACP5, ACP6, ACP7, ACRBP, ACSBG1, ACSF2, ACSF3, ACSL1, ACSL3, ACSL4, ACSL6, ACSM4, ACSS1,
ACSS2, ACSS3, ACTA1, ACTB, ACTG1, ACTG2, ACTL6A, ACTL6B, ACTL8, ACTMAP, ACTN1, ACTN2, ACTN3, ACTN4, ACTR10, ACTR1A, ACTR1B, ACTR2, ACTR3, ACTR3B, ACTR3C, ACTR5, ACTR6, ACTR8, ACVR1,
ACVR1B, ACVR1C, ACVR2A, ACVR2B, ACVRL1, ACY1, ACY3, ACYP1, ACYP2, ADA, ADAD1, ADAD2, ADAM10, ADAM11, ADAM15, ADAM17, ADAM18, ADAM19, ADAM22, ADAM23, ADAM29, ADAM30, ADAM32, ADAM33, ADAM8,
ADAM9, ADAMTS1, ADAMTS10, ADAMTS12, ADAMTS13, ADAMTS14, ADAMTS15, ADAMTS16, ADAMTS17, ADAMTS18, ADAMTS19, ADAMTS2, ADAMTS20, ADAMTS3, ADAMTS5, ADAMTS7, ADAMTS9, ADAMTSL1, ADAMTSL2, ADAMTSL4, ADAMTSL5, ADAP1, ADAP2, ADAR, ADARB1,
ADARB2, ADAT1, ADAT2, ADAT3, ADCK1, ADCK2, ADCK5, ADCY1, ADCY2, ADCY3, ADCY4, ADCY5, ADCY6, ADCY7, ADCY8, ADCY9, ADCYAP1, ADCYAP1R1, ADD1, ADD2, ADD3, ADGB, ADGRA1, ADGRA3, ADGRB1,
ADGRB2, ADGRB3, ADGRD2, ADGRE2, ADGRE3, ADGRE5, ADGRF3, ADGRG1, ADGRG2, ADGRG3, ADGRG4, ADGRG5, ADGRG6, ADGRL1, ADGRL3, ADGRL4, ADGRV1, ADH5, ADHFE1, ADI1, ADIG, ADIPOR1, ADIPOR2, ADIRF, ADISSP,
ADK, ADM, ADM2, ADM5, ADNP, ADNP2, ADO, ADORA1, ADORA2A, ADORA2B, ADPGK, ADPRH, ADPRM, ADPRS, ADRA1A, ADRA1B, ADRA1D, ADRA2A, ADRA2B, ADRA2C, ADRB1, ADRM1, ADSL, ADSS1, AEBP1,
AEBP2, AEN, AFAP1, AFAP1L1, AFAP1L2, AFDN, AFF1, AFF2, AFF3, AFF4, AFG1L, AFG2A, AFMID, AFTPH, AGA, AGAP1, AGAP2, AGAP3, AGAP5, AGAP6, AGBL1, AGBL2, AGBL3, AGBL4, AGBL5,
AGER, AGFG1, AGFG2, AGK, AGL, AGMAT, AGMO, AGO1, AGO2, AGO3, AGO4, AGPAT1, AGPAT2, AGPAT3, AGPAT4, AGPAT5, AGPS, AGRN, AGTPBP1, AGTR1, AGTRAP, AHCTF1, AHCY, AHCYL1, AHCYL2,
AHDC1, AHI1, AHNAK, AHNAK2, AHRR, AHSA1, AHSA2P, AIDA, AIF1L, AIFM1, AIFM2, AIFM3, AIG1, AIMP2, AIP, AIRIM, AJAP1, AJUBA, AK1, AK2, AK3, AK4, AK5, AK6, AK7,
AK8, AK9, AKAIN1, AKAP1, AKAP10, AKAP11, AKAP12, AKAP13, AKAP17A, AKAP19, AKAP5, AKAP7, AKAP8, AKAP8L, AKAP9, AKIP1, AKIRIN1, AKIRIN2, AKNA, AKR1A1, AKR1D1, AKR1E2, AKR7A2, AKR7L, AKT1,
AKT1S1, AKT2, AKT3, AKTIP, ALAD, ALAS1, ALCAM, ALDH16A1, ALDH18A1, ALDH1A2, ALDH1A3, ALDH1B1, ALDH1L1, ALDH1L2, ALDH2, ALDH3A1, ALDH3A2, ALDH3B1, ALDH3B2, ALDH4A1, ALDH5A1, ALDH6A1, ALDH7A1, ALDH9A1, ALDOA,
ALDOC, ALG1, ALG11, ALG12, ALG13, ALG1L2, ALG2, ALG3, ALG5, ALG6, ALG8, ALG9, ALK, ALKAL1, ALKAL2, ALKBH1, ALKBH2, ALKBH3, ALKBH4, ALKBH5, ALKBH6, ALKBH7, ALMS1, ALOX12, ALOX12B,
ALOX15, ALOX5, ALOX5AP, ALOXE3, ALPL, ALPP, ALS2CL, ALX1, ALX4, ALYREF, AMACR, AMBP, AMD1, AMDHD1, AMDHD2, AMER1, AMER3, AMFR, AMH, AMIGO1, AMIGO2, AMIGO3, AMMECR1, AMMECR1L, AMN,
AMN1, AMOT, AMOTL1, AMOTL2, AMPD2, AMPD3, AMPH, AMT, AMZ1, AMZ2, ANAPC1, ANAPC10, ANAPC11, ANAPC13, ANAPC15, ANAPC16, ANAPC2, ANAPC4, ANAPC5, ANG, ANGEL1, ANGEL2, ANGPTL2, ANGPTL4, ANGPTL6,
ANGPTL8, ANHX, ANK1, ANK2, ANK3, ANKAR, ANKDD1A, ANKEF1, ANKFY1, ANKH, ANKHD1, ANKHD1-EIF4EBP3, ANKIB1, ANKK1, ANKLE1, ANKLE2, ANKMY1, ANKMY2, ANKRA2, ANKRD10, ANKRD11, ANKRD12, ANKRD13A, ANKRD13B, ANKRD13C,
ANKRD13C-DT, ANKRD13D, ANKRD16, ANKRD17, ANKRD18A, ANKRD18B, ANKRD2, ANKRD20A2P, ANKRD20A3P, ANKRD20A8P, ANKRD23, ANKRD24, ANKRD26, ANKRD27, ANKRD28, ANKRD29, ANKRD30A, ANKRD30B, ANKRD30BL, ANKRD31, ANKRD33, ANKRD33B, ANKRD34A, ANKRD34B, ANKRD35,
ANKRD36, ANKRD36B, ANKRD36C, ANKRD37, ANKRD39, ANKRD40, ANKRD42, ANKRD44, ANKRD45, ANKRD46, ANKRD50, ANKRD52, ANKRD53, ANKRD54, ANKRD6, ANKRD60, ANKRD62, ANKRD9, ANKS1A, ANKS1B, ANKS3, ANKS6, ANKZF1, ANLN, ANO1,
ANO10, ANO2, ANO3, ANO4, ANO5, ANO6, ANO7, ANO8, ANO9, ANOS1, ANP32A, ANP32B, ANP32E, ANPEP, ANTKMT, ANTXR1, ANTXR2, ANTXRL, ANXA11, ANXA2, ANXA3, ANXA4, ANXA5, ANXA6, ANXA7,
ANXA8, AOC1, AOPEP, AP1AR, AP1B1, AP1G1, AP1G2, AP1M1, AP1M2, AP1S1, AP1S2, AP1S3, AP2A1, AP2A2, AP2B1, AP2M1, AP2S1, AP3B2, AP3D1, AP3M1, AP3M2, AP3S1, AP3S2, AP4B1, AP4E1,
AP4M1, AP4S1, AP5B1, AP5M1, AP5S1, AP5Z1, APAF1, APBA1, APBA3, APBB1, APBB1IP, APBB2, APBB3, APC, APC2, APCDD1, APCDD1L, APEH, APEX1, APEX2, APH1A, APH1B, API5, APIP, APLF,
APLN, APLNR, APLP1, APLP2, APMAP, APOA1, APOA4, APOB, APOBEC3D, APOBEC3F, APOBEC3G, APOBEC3H, APOC4, APOL3, APOLD1, APOM, APOO, APP, APPBP2, APPL1, APPL2, APTX, AQP12A, AQP2, AQP3,
AQP4, AQP5, AQP7, AR, ARAF, ARAP1, ARAP2, ARAP3, ARB2A, ARCN1, AREG, ARF1, ARF3, ARF4, ARF5, ARF6, ARFGAP1, ARFGAP2, ARFGAP3, ARFGEF1, ARFGEF2, ARFGEF3, ARFIP1, ARFIP2, ARFRP1,
ARG2, ARGLU1, ARHGAP1, ARHGAP10, ARHGAP11A, ARHGAP11B, ARHGAP12, ARHGAP17, ARHGAP20, ARHGAP21, ARHGAP22, ARHGAP23, ARHGAP24, ARHGAP25, ARHGAP26, ARHGAP27, ARHGAP28, ARHGAP29, ARHGAP30, ARHGAP31, ARHGAP32, ARHGAP33, ARHGAP35, ARHGAP36, ARHGAP39,
ARHGAP4, ARHGAP40, ARHGAP42, ARHGAP44, ARHGAP45, ARHGAP5, ARHGAP6, ARHGAP8, ARHGAP9, ARHGDIA, ARHGEF1, ARHGEF10, ARHGEF10L, ARHGEF11, ARHGEF12, ARHGEF15, ARHGEF16, ARHGEF17, ARHGEF18, ARHGEF19, ARHGEF2, ARHGEF25, ARHGEF26, ARHGEF28, ARHGEF3,
ARHGEF33, ARHGEF35, ARHGEF37, ARHGEF39, ARHGEF4, ARHGEF40, ARHGEF6, ARHGEF7, ARHGEF9, ARID1A, ARID1B, ARID2, ARID3A, ARID3B, ARID3C, ARID4A, ARID4B, ARID5A, ARIH1, ARIH2, ARIH2OS, ARK2C, ARK2N, ARL1, ARL10,
ARL11, ARL13B, ARL14EP, ARL15, ARL16, ARL2, ARL2-SNX15, ARL2BP, ARL3, ARL4A, ARL4C, ARL4D, ARL5A, ARL5B, ARL5C, ARL6, ARL6IP1, ARL6IP4, ARL6IP6, ARL8A, ARL8B, ARMC10, ARMC2, ARMC3, ARMC5,
ARMC6, ARMC7, ARMC8, ARMC9, ARMCX3, ARMCX4, ARMH1, ARMH3, ARMH4, ARNT, ARNT2, ARPC1A, ARPC1B, ARPC2, ARPC3, ARPC4, ARPC4-TTLL3, ARPC5, ARPC5L, ARPIN, ARPIN-AP3S2, ARPP19, ARPP21, ARRB1, ARRB2,
ARRDC1, ARRDC2, ARRDC3, ARRDC4, ARSA, ARSD, ARSG, ARSI, ARSJ, ARSK, ART5, ARTN, ARV1, ARVCF, ARX, AS3MT, ASAH1, ASAH2B, ASAP1, ASAP2, ASAP3, ASB1, ASB10, ASB11, ASB13,
ASB18, ASB3, ASB6, ASB7, ASCC1, ASCC2, ASCC3, ASCL1, ASCL2, ASCL5, ASDURF, ASF1A, ASF1B, ASGR1, ASH1L, ASH2L, ASIC1, ASIC2, ASIC3, ASIC4, ASL, ASMTL, ASNS, ASNSD1, ASPA,
ASPDH, ASPG, ASPH, ASPHD1, ASPHD2, ASPSCR1, ASRGL1, ASS1, ASTE1, ASTL, ASTN1, ASTN2, ASXL1, ASXL2, ASXL3, ASZ1, ATAD1, ATAD2, ATAD2B, ATAD3A, ATAD3B, ATAD3C, ATAT1, ATCAY, ATE1,
ATF1, ATF2, ATF3, ATF4, ATF5, ATF7, ATF7-NPFF, ATF7IP, ATF7IP2, ATG10, ATG101, ATG12, ATG13, ATG14, ATG16L1, ATG16L2, ATG2A, ATG3, ATG4A, ATG4B, ATG4C, ATG4D, ATG5, ATG7, ATG9A,
ATG9B, ATIC, ATL1, ATL2, ATL3, ATM, ATMIN, ATN1, ATOH1, ATOH8, ATOSA, ATOSB, ATOX1, ATP10A, ATP10D, ATP11A, ATP11B, ATP11C, ATP13A1, ATP13A2, ATP13A3, ATP13A4, ATP1A1, ATP1A2, ATP1A3,
ATP1B1, ATP1B2, ATP1B3, ATP23, ATP2A1, ATP2A2, ATP2A3, ATP2B1, ATP2B2, ATP2B3, ATP2C1, ATP2C2, ATP4A, ATP4B, ATP5F1A, ATP5F1B, ATP5F1C, ATP5F1D, ATP5F1E, ATP5IF1, ATP5MC1, ATP5MC2, ATP5MC3, ATP5ME, ATP5MG,
ATP5MJ, ATP5MK, ATP5PB, ATP5PD, ATP5PF, ATP5PO, ATP6AP1, ATP6AP2, ATP6V0A1, ATP6V0A2, ATP6V0A4, ATP6V0B, ATP6V0C, ATP6V0D1, ATP6V0E1, ATP6V0E2, ATP6V1A, ATP6V1B2, ATP6V1C1, ATP6V1C2, ATP6V1D, ATP6V1E2, ATP6V1F, ATP6V1G1, ATP6V1G2,
ATP6V1H, ATP7A, ATP7B, ATP8A1, ATP8A2, ATP8B1, ATP8B2, ATP8B3, ATP8B4, ATP9A, ATP9B, ATPAF1, ATPAF2, ATPSCKMT, ATR, ATRAID, ATRIP, ATRN, ATRNL1, ATRX, ATXN1, ATXN10, ATXN1L, ATXN2, ATXN2L,
ATXN3, ATXN7, ATXN7L1, ATXN7L2, ATXN7L3, ATXN7L3B, AUH, AUNIP, AUP1, AURKA, AURKAIP1, AURKB, AURKC, AUTS2, AVEN, AVIL, AVL9, AVP, AVPI1, AVPR1A, AVPR1B, AVPR2, AXDND1, AXIN2, AXL,
AZI2, AZIN1, AZIN2, AZU1, B2M, B3GALNT1, B3GALNT2, B3GALT4, B3GALT5, B3GALT6, B3GAT1, B3GAT2, B3GAT3, B3GLCT, B3GNT2, B3GNT3, B3GNT4, B3GNT5, B3GNT7, B3GNT8, B4GALNT1, B4GALNT2, B4GALNT3, B4GALNT4, B4GALT1,
B4GALT2, B4GALT3, B4GALT4, B4GALT6, B4GALT7, B4GAT1, B9D1, B9D2, BAALC, BABAM1, BABAM2, BACE1, BACE2, BACH1, BACH2, BAD, BAG1, BAG3, BAG5, BAG6, BAHCC1, BAHD1, BAIAP2, BAIAP2L1, BAIAP2L2,
BAIAP3, BAK1, BAMBI, BANF1, BANP, BAP1, BAP18, BARD1, BARHL1, BARHL2, BARX1, BARX2, BASP1, BATF, BATF3, BAX, BAZ1A, BAZ1B, BAZ2A, BAZ2B, BBC3, BBIP1, BBLN, BBOF1, BBS1,
BBS10, BBS12, BBS2, BBS5, BBS7, BBS9, BBX, BCAM, BCAN, BCAP29, BCAP31, BCAR1, BCAR3, BCAS1, BCAS3, BCAS4, BCAT1, BCAT2, BCCIP, BCDIN3D, BCKDHA, BCKDHB, BCKDK, BCL10, BCL11A,
BCL11B, BCL2, BCL2L1, BCL2L10, BCL2L11, BCL2L12, BCL2L13, BCL2L14, BCL2L2, BCL3, BCL6, BCL6B, BCL7A, BCL7B, BCL7C, BCL9, BCL9L, BCLAF1, BCOR, BCORL1, BCR, BCS1L, BDH1, BDKRB1, BDKRB2,
BDNF, BDP1, BEAN1, BECN1, BECN2, BEGAIN, BEND2, BEND3, BEND4, BEND5, BEND6, BEND7, BEST1, BEST2, BET1L, BEX1, BEX2, BEX3, BFAR, BFSP1, BFSP2, BGN, BHLHA15, BHLHA9, BHLHE40,
BHLHE41, BHMT, BHMT2, BICC1, BICD1, BICD2, BICDL1, BICDL2, BICRA, BICRAL, BID, BIK, BIN1, BIN2, BIN3, BIRC2, BIRC3, BIRC5, BIRC6, BIVM, BKGD, BLACE, BLCAP, BLM, BLMH,
BLNK, BLOC1S1, BLOC1S2, BLOC1S3, BLOC1S6, BLTP1, BLTP2, BLTP3A, BLTP3B, BLVRA, BLVRB, BLZF1, BMAL1, BMAL2, BMERB1, BMF, BMI1, BMP1, BMP2, BMP2K, BMP3, BMP4, BMP6, BMP7, BMP8A,
BMP8B, BMPER, BMPR1A, BMPR1B, BMPR2, BMS1, BNC1, BNC2, BNIP2, BNIP3, BNIP3L, BOC, BOD1, BOD1L1, BOD1L2, BOK, BOLA1, BOLA2, BOLA3, BOLL, BOP1, BORA, BORCS5, BORCS8, BPHL,
BPIFB6, BPNT2, BPTF, BRAF, BRAP, BRAT1, BRCA1, BRCA2, BRCC3, BRD1, BRD10, BRD2, BRD3, BRD3OS, BRD4, BRD7, BRD9, BRDT, BRF1, BRF2, BRI3, BRI3BP, BRINP1, BRINP2, BRINP3,
BRIP1, BRIX1, BRK1, BRME1, BRMS1, BRMS1L, BROX, BRPF1, BRPF3, BRSK1, BRSK2, BRWD1, BSCL2, BSDC1, BSG, BSN, BSPRY, BSX, BTBD1, BTBD10, BTBD16, BTBD19, BTBD2, BTBD3, BTBD6,
BTBD7, BTBD9, BTD, BTF3L4, BTG1, BTG2, BTG3, BTG4, BTN3A1, BTN3A3, BTNL9, BTRC, BUB1, BUB1B, BUB3, BUD13, BUD23, BUD31, BYSL, BZW1, BZW2, C10orf105, C10orf143, C10orf53, C10orf67,
C10orf90, C11orf21, C11orf24, C11orf65, C11orf68, C11orf71, C11orf87, C11orf91, C11orf96, C11orf98, C12orf42, C12orf43, C12orf56, C12orf57, C12orf60, C12orf76, C13orf46, C14orf119, C14orf132, C14orf180, C14orf39, C14orf93, C15orf40, C15orf61, C16orf46,
C16orf86, C16orf89, C16orf95, C17orf100, C17orf107, C17orf113, C17orf58, C17orf67, C17orf75, C18orf21, C18orf32, C18orf54, C18orf63, C19orf12, C19orf25, C19orf33, C19orf38, C19orf44, C19orf47, C19orf48P, C19orf53, C19orf67, C19orf73, C19orf81, C19orf84,
C1D, C1GALT1, C1GALT1C1, C1GALT1C1L, C1orf122, C1orf159, C1orf167, C1orf174, C1orf198, C1orf21, C1orf210, C1orf216, C1orf35, C1orf50, C1orf52, C1orf53, C1orf56, C1orf74, C1orf87, C1orf94, C1QBP, C1QL1, C1QL2, C1QL3, C1QL4,
C1QTNF1, C1QTNF12, C1QTNF2, C1QTNF6, C1QTNF8, C1QTNF9, C1QTNF9B, C1R, C1RL, C2, C20orf204, C20orf96, C21orf58, C21orf91, C22orf23, C22orf39, C22orf46P, C2CD2, C2CD2L, C2CD3, C2CD4B, C2CD5, C2orf15, C2orf42, C2orf68,
C2orf69, C2orf72, C2orf76, C2orf81, C2orf92, C3, C3orf18, C3orf38, C3orf52, C3orf62, C3orf70, C3orf80, C3orf85, C4orf33, C4orf36, C4orf46, C5AR2, C5orf15, C5orf22, C5orf24, C5orf47, C5orf52, C5orf63, C6orf120, C6orf132,
C6orf136, C6orf141, C6orf15, C6orf47, C6orf52, C6orf62, C7orf25, C7orf57, C8G, C8orf33, C8orf34, C8orf44, C8orf58, C8orf74, C8orf76, C8orf82, C8orf88, C9, C9orf40, C9orf43, C9orf72, C9orf78, C9orf85, CA10, CA11,
CA12, CA13, CA2, CA3, CA4, CA5B, CA7, CA8, CA9, CAAP1, CAB39, CAB39L, CABCOCO1, CABIN1, CABLES1, CABLES2, CABP1, CABP2, CABP4, CABP7, CABYR, CACFD1, CACHD1, CACNA1A, CACNA1B,
CACNA1C, CACNA1D, CACNA1E, CACNA1F, CACNA1G, CACNA1H, CACNA1I, CACNA2D1, CACNA2D2, CACNA2D3, CACNA2D4, CACNB1, CACNB2, CACNB3, CACNB4, CACNG1, CACNG2, CACNG4, CACNG5, CACNG6, CACNG7, CACNG8, CACTIN, CACUL1, CACYBP,
CAD, CADM1, CADM2, CADM3, CADM4, CADPS, CADPS2, CAGE1, CALB1, CALB2, CALCA, CALCB, CALCOCO1, CALCOCO2, CALCR, CALD1, CALHM1, CALHM2, CALHM3, CALHM6, CALM1, CALM2, CALM3, CALML5, CALN1,
CALR, CALR3, CALU, CALY, CAMK1, CAMK1D, CAMK2B, CAMK2D, CAMK2G, CAMK2N1, CAMK2N2, CAMK4, CAMKK1, CAMKK2, CAMKMT, CAMKV, CAMLG, CAMSAP1, CAMSAP2, CAMSAP3, CAMTA1, CAMTA2, CAND1, CAND2, CANT1,
CANX, CAP1, CAP2, CAPG, CAPN1, CAPN10, CAPN12, CAPN14, CAPN15, CAPN2, CAPN5, CAPN7, CAPNS1, CAPRIN1, CAPRIN2, CAPS2, CAPZA1, CAPZA2, CAPZB, CARD10, CARD11, CARD14, CARD19, CARD8, CARD9,
CARF, CARHSP1, CARINH, CARM1, CARMIL1, CARMIL2, CARMIL3, CARNMT1, CARNS1, CARS1, CARS2, CARTPT, CASC3, CASD1, CASK, CASKIN1, CASKIN2, CASP10, CASP2, CASP3, CASP6, CASP7, CASP8, CASP9, CASR,
CAST, CASTOR1, CASTOR2, CASTOR3P, CASZ1, CAT, CATSPER2, CATSPERD, CATSPERE, CATSPERG, CATSPERQ, CATSPERT, CATSPERZ, CAV1, CAV2, CAVIN3, CBARP, CBFA2T2, CBFA2T3, CBFB, CBL, CBLB, CBLL1, CBLN1, CBLN2,
CBLN3, CBLN4, CBR1, CBR4, CBX1, CBX2, CBX3, CBX4, CBX5, CBX6, CBX7, CBX8, CBY1, CC2D1A, CC2D1B, CC2D2B, CCAR1, CCAR2, CCDC102A, CCDC102B, CCDC106, CCDC107, CCDC110, CCDC112, CCDC116,
CCDC117, CCDC12, CCDC120, CCDC121, CCDC122, CCDC124, CCDC125, CCDC126, CCDC127, CCDC13, CCDC134, CCDC136, CCDC137, CCDC138, CCDC14, CCDC140, CCDC142, CCDC144A, CCDC144NL, CCDC146, CCDC148, CCDC149, CCDC15, CCDC150, CCDC157,
CCDC158, CCDC159, CCDC166, CCDC167, CCDC169, CCDC17, CCDC170, CCDC171, CCDC175, CCDC178, CCDC18, CCDC180, CCDC181, CCDC183, CCDC185, CCDC186, CCDC187, CCDC191, CCDC194, CCDC197, CCDC200, CCDC22, CCDC24, CCDC28B, CCDC3,
CCDC30, CCDC33, CCDC34, CCDC38, CCDC39, CCDC40, CCDC42, CCDC43, CCDC47, CCDC50, CCDC51, CCDC57, CCDC59, CCDC60, CCDC61, CCDC62, CCDC63, CCDC66, CCDC68, CCDC69, CCDC7, CCDC71, CCDC71L, CCDC74A, CCDC74B,
CCDC77, CCDC78, CCDC8, CCDC80, CCDC81, CCDC82, CCDC83, CCDC85A, CCDC85C, CCDC86, CCDC87, CCDC88A, CCDC88B, CCDC88C, CCDC9, CCDC90B, CCDC91, CCDC92, CCDC93, CCDC97, CCDC9B, CCER1, CCER2, CCHCR1, CCK,
CCKBR, CCL28, CCM2, CCM2L, CCN1, CCN3, CCN4, CCN5, CCNA1, CCNB1, CCNB2, CCNB3, CCNC, CCND1, CCND2, CCND3, CCNDBP1, CCNE1, CCNE2, CCNF, CCNG1, CCNG2, CCNH, CCNI, CCNI2,
CCNJ, CCNJL, CCNK, CCNL1, CCNL2, CCNO, CCNP, CCNQ, CCNT1, CCNT2, CCNY, CCNYL1, CCP110, CCPG1, CCR10, CCR6, CCS, CCSAP, CCSER1, CCSER2, CCT2, CCT3, CCT4, CCT5, CCT6A,
CCT6B, CCT7, CCT8, CCZ1, CCZ1B, CD101, CD109, CD151, CD164, CD164L2, CD177, CD19, CD200, CD22, CD24, CD247, CD248, CD27, CD274, CD276, CD2AP, CD2BP2, CD300A, CD300LB, CD300LG,
CD302, CD320, CD37, CD40, CD44, CD46, CD47, CD5, CD55, CD58, CD59, CD6, CD63, CD72, CD79B, CD81, CD82, CD83, CD8A, CD8B, CD8B2, CD9, CD99, CD99L2, CDA,
CDADC1, CDAN1, CDC14A, CDC14B, CDC16, CDC20, CDC20B, CDC25A, CDC25B, CDC25C, CDC26, CDC27, CDC34, CDC37, CDC37L1, CDC40, CDC42, CDC42BPA, CDC42BPB, CDC42BPG, CDC42EP1, CDC42EP2, CDC42EP3, CDC42EP4, CDC42EP5,
CDC42SE1, CDC42SE2, CDC45, CDC50A, CDC6, CDC7, CDC73, CDCA2, CDCA3, CDCA4, CDCA5, CDCA7L, CDCA8, CDCP1, CDH1, CDH11, CDH15, CDH16, CDH20, CDH22, CDH23, CDH24, CDH3, CDH4, CDH6,
CDH7, CDH8, CDHR1, CDHR2, CDHR3, CDHR4, CDHR5, CDIN1, CDIP1, CDIPT, CDK1, CDK10, CDK11A, CDK11B, CDK12, CDK13, CDK14, CDK17, CDK18, CDK19, CDK2, CDK20, CDK2AP1, CDK2AP2, CDK3,
CDK4, CDK5, CDK5R1, CDK5R2, CDK5RAP1, CDK5RAP2, CDK5RAP3, CDK6, CDK8, CDK9, CDKL1, CDKL2, CDKL3, CDKL5, CDKN1A, CDKN1B, CDKN1C, CDKN2A, CDKN2AIP, CDKN2B, CDKN2C, CDKN2D, CDKN3, CDNF, CDO1,
CDON, CDR2, CDR2L, CDS1, CDS2, CDT1, CDV3, CDX1, CDYL, CDYL2, CEACAM16, CEACAM3, CEACAM7, CEBPA, CEBPB, CEBPD, CEBPG, CEBPZ, CEBPZOS, CELA3B, CELF1, CELF2, CELF3, CELF4, CELF5,
CELF6, CELSR1, CELSR2, CELSR3, CEMIP, CEMIP2, CEMP1, CENATAC, CEND1, CENPA, CENPB, CENPBD1P, CENPC, CENPE, CENPF, CENPH, CENPI, CENPK, CENPL, CENPM, CENPN, CENPO, CENPP, CENPQ, CENPS,
CENPS-CORT, CENPT, CENPU, CENPV, CENPW, CENPX, CEP104, CEP112, CEP120, CEP126, CEP128, CEP131, CEP135, CEP15, CEP152, CEP164, CEP170, CEP170B, CEP192, CEP20, CEP250, CEP290, CEP295, CEP350, CEP41,
CEP43, CEP44, CEP55, CEP57, CEP57L1, CEP63, CEP68, CEP70, CEP72, CEP76, CEP78, CEP83, CEP85, CEP89, CEP95, CEPT1, CER1, CERCAM, CERK, CERKL, CERS1, CERS2, CERS3, CERS4, CERS5,
CERS6, CERT1, CES2, CES3, CES4A, CETN1, CETN2, CETN3, CFAP100, CFAP119, CFAP144, CFAP161, CFAP184, CFAP20, CFAP206, CFAP20DC, CFAP210, CFAP221, CFAP251, CFAP263, CFAP276, CFAP298, CFAP298-TCP10L, CFAP300, CFAP36,
CFAP410, CFAP418, CFAP43, CFAP44, CFAP45, CFAP46, CFAP52, CFAP53, CFAP54, CFAP57, CFAP58, CFAP61, CFAP68, CFAP69, CFAP70, CFAP73, CFAP74, CFAP77, CFAP90, CFAP91, CFAP92, CFAP96, CFAP97, CFAP97D2, CFAP99,
CFD, CFDP1, CFL1, CFL2, CFLAR, CFTR, CGB7, CGGBP1, CGN, CGNL1, CGREF1, CGRRF1, CH25H, CHAC1, CHAC2, CHAD, CHADL, CHAF1A, CHAF1B, CHAMP1, CHAT, CHCHD1, CHCHD10, CHCHD2, CHCHD3,
CHCHD4, CHCHD6, CHCHD7, CHCT1, CHD1, CHD1L, CHD2, CHD3, CHD4, CHD5, CHD6, CHD7, CHD8, CHD9, CHDH, CHEK1, CHEK2, CHERP, CHFR, CHGA, CHGB, CHIC2, CHID1, CHIT1, CHKA,
CHKB, CHKB-CPT1B, CHL1, CHLSN, CHML, CHMP1A, CHMP1B, CHMP2A, CHMP2B, CHMP3, CHMP4A, CHMP4B, CHMP4C, CHMP5, CHN1, CHN2, CHODL, CHP1, CHP2, CHPF, CHPF2, CHPT1, CHRAC1, CHRD, CHRDL1,
CHRDL2, CHRM3, CHRNA2, CHRNA3, CHRNA4, CHRNA5, CHRNA6, CHRNA7, CHRNB1, CHRNB4, CHRND, CHRNE, CHRNG, CHST1, CHST10, CHST11, CHST12, CHST13, CHST14, CHST15, CHST3, CHST5, CHST6, CHST8, CHST9,
CHSY1, CHSY3, CHTF18, CHTF8, CHTOP, CHURC1, CHURC1-FNTB, CIAO1, CIAO2A, CIAO2B, CIAO3, CIAPIN1, CIART, CIB1, CIB2, CIBAR1, CIBAR2, CIC, CIDEA, CIDEB, CIDEC, CIITA, CILK1, CILP2, CIMAP1B,
CIMAP1D, CIMAP2, CIMAP3, CIMIP1, CIMIP2C, CIMIP5, CIMIP6, CINP, CIP2A, CIPC, CIRBP, CIROZ, CIRSR, CISD1, CISD2, CISD3, CISH, CIT, CITED1, CITED2, CIZ1, CKAP2, CKAP2L, CKAP4, CKAP5,
CKB, CKLF, CKLF-CMTM1, CKM, CKMT2, CKS1B, CKS2, CLASP1, CLASP2, CLASRP, CLBA1, CLCN2, CLCN3, CLCN4, CLCN5, CLCN6, CLCN7, CLCNKA, CLDN10, CLDN11, CLDN14, CLDN15, CLDN16, CLDN18, CLDN23,
CLDN3, CLDN4, CLDN5, CLDN6, CLDN7, CLDND1, CLDND2, CLEC16A, CLEC1A, CLEC20A, CLEC2L, CLEC4C, CLEC9A, CLGN, CLHC1, CLIC1, CLIC3, CLIC4, CLIC5, CLIC6, CLINT1, CLIP1, CLIP2, CLIP3, CLIP4,
CLK1, CLK2, CLK3, CLK4, CLMB, CLMN, CLMP, CLN3, CLN5, CLN6, CLN8, CLOCK, CLP1, CLPB, CLPP, CLPS, CLPSL1, CLPSL2, CLPTM1, CLPTM1L, CLPX, CLSPN, CLSTN1, CLSTN2, CLSTN3,
CLTA, CLTB, CLTC, CLTCL1, CLU, CLUH, CLUL1, CLVS2, CLXN, CLYBL, CMAS, CMBL, CMC1, CMC2, CMC4, CMIP, CMKLR1, CMPK2, CMSS1, CMTM1, CMTM2, CMTM3, CMTM4, CMTM5, CMTM6,
CMTM7, CMTM8, CMTR1, CMTR2, CMYA5, CNBD2, CNBP, CNDP2, CNEP1R1, CNGA1, CNGA4, CNIH1, CNIH2, CNIH3, CNMD, CNN1, CNN2, CNN3, CNNM2, CNNM4, CNOT1, CNOT10, CNOT11, CNOT12, CNOT2,
CNOT3, CNOT4, CNOT6, CNOT6L, CNOT7, CNOT8, CNOT9, CNP, CNPPD1, CNPY1, CNPY2, CNPY4, CNR1, CNRIP1, CNST, CNTD1, CNTFR, CNTLN, CNTN2, CNTN4, CNTN5, CNTNAP1, CNTNAP2, CNTNAP3, CNTNAP3B,
CNTNAP5, CNTRL, CNTROB, COA1, COA3, COA4, COA5, COA6, COA7, COA8, COASY, COBL, COBLL1, COCH, COG1, COG2, COG3, COG4, COG5, COG6, COG8, COIL, COL11A2, COL12A1, COL13A1,
COL14A1, COL16A1, COL19A1, COL1A1, COL1A2, COL20A1, COL21A1, COL22A1, COL23A1, COL24A1, COL25A1, COL26A1, COL27A1, COL2A1, COL4A1, COL4A2, COL4A3, COL4A4, COL5A1, COL5A3, COL6A1, COL6A2, COL6A3, COL7A1, COL8A2,
COL9A2, COL9A3, COLEC11, COLEC12, COLGALT1, COMMD1, COMMD10, COMMD2, COMMD3, COMMD3-BMI1, COMMD4, COMMD5, COMMD6, COMMD7, COMMD8, COMMD9, COMP, COMT, COMTD1, COP1, COPB1, COPB2, COPE, COPG1, COPG2,
COPRS, COPS3, COPS4, COPS5, COPS6, COPS7A, COPS7B, COPS8, COPS9, COPZ1, COPZ2, COQ10A, COQ10B, COQ2, COQ4, COQ5, COQ6, COQ7, COQ8A, COQ8B, COQ9, CORIN, CORO1A, CORO1B, CORO1C,
CORO2A, CORO2B, CORO6, CORO7, CORO7-PAM16, COTL1, COX10, COX11, COX14, COX15, COX16, COX17, COX18, COX19, COX20, COX4I1, COX4I2, COX5A, COX5B, COX6A2, COX6B1, COX6B2, COX6C, COX7A1, COX7A2L,
COX7C, COXFA4, COXFA4L3, CPA1, CPA5, CPAMD8, CPAP, CPD, CPE, CPEB2, CPEB3, CPEB4, CPED1, CPLANE1, CPLANE2, CPLX1, CPLX2, CPLX3, CPM, CPNE1, CPNE2, CPNE3, CPNE5, CPNE6, CPNE7,
CPNE8, CPNE9, CPOX, CPPED1, CPQ, CPS1, CPSF1, CPSF2, CPSF3, CPSF4, CPSF4L, CPSF6, CPSF7, CPT1A, CPT1B, CPT1C, CPT2, CPTP, CPVL, CPXCR1, CPXM1, CPXM2, CPZ, CR1, CR1L,
CR2, CRABP1, CRABP2, CRACD, CRACDL, CRACR2A, CRACR2B, CRADD, CRAMP1, CRAT, CRB2, CRB3, CRBN, CRCP, CREB1, CREB3, CREB3L1, CREB3L2, CREB3L4, CREB5, CREBBP, CREBL2, CREBRF, CREBZF, CREG2,
CRELD1, CRELD2, CREM, CRHR1, CRIM1, CRIP1, CRIP2, CRIP3, CRIPAK, CRIPT, CRIPTO, CRISP2, CRISPLD1, CRISPLD2, CRK, CRLF1, CRLF3, CRLS1, CRMP1, CRNKL1, CROCC, CROCC2, CROT, CRPPA, CRTAC1,
CRTAP, CRTC1, CRTC2, CRTC3, CRY1, CRY2, CRYAB, CRYBA2, CRYBB2, CRYBG1, CRYBG2, CRYBG3, CRYGD, CRYGN, CRYL1, CRYM, CRYZL1, CS, CSAD, CSDC2, CSDE1, CSE1L, CSF1, CSF2, CSF2RA,
CSF3R, CSGALNACT1, CSGALNACT2, CSK, CSKMT, CSMD1, CSMD2, CSMD3, CSNK1A1, CSNK1D, CSNK1E, CSNK1G1, CSNK1G2, CSNK2A1, CSNK2A2, CSNK2B, CSPG4, CSPG5, CSPP1, CSRNP1, CSRNP2, CSRP1, CSRP2, CST2, CST3,
CST9, CSTB, CSTF1, CSTF2, CSTF3, CSTPP1, CT62, CT83, CTAGE1, CTBP1, CTBP2, CTBS, CTC1, CTCF, CTCFL, CTDNEP1, CTDP1, CTDSP1, CTDSP2, CTDSPL, CTDSPL2, CTF1, CTH, CTHRC1, CTIF,
CTNNA1, CTNNA2, CTNNAL1, CTNNB1, CTNNBIP1, CTNNBL1, CTNND1, CTNND2, CTNS, CTPS1, CTPS2, CTR9, CTSA, CTSB, CTSC, CTSD, CTSF, CTSH, CTSO, CTSV, CTSZ, CTTN, CTTNBP2, CTTNBP2NL, CTU1,
CTU2, CTXN1, CTXND1, CUEDC1, CUEDC2, CUL1, CUL2, CUL3, CUL4A, CUL4B, CUL5, CUL7, CUL9, CUTA, CUTC, CUX1, CUX2, CWC15, CWC22, CWC25, CWH43, CX3CL1, CXADR, CXCL12, CXCL16,
CXCL2, CXCL3, CXCL6, CXCR4, CXorf38, CXorf58, CXXC1, CXXC4, CXXC5, CYB561, CYB561A3, CYB561D1, CYB561D2, CYB5A, CYB5D1, CYB5D2, CYB5R1, CYB5R2, CYB5R3, CYB5R4, CYB5R5, CYBA, CYBC1, CYBRD1, CYC1,
CYCS, CYFIP1, CYFIP2, CYGB, CYLD, CYP11A1, CYP17A1, CYP1A1, CYP1B1, CYP20A1, CYP21A2, CYP24A1, CYP26A1, CYP26B1, CYP26C1, CYP27A1, CYP27B1, CYP27C1, CYP2A7, CYP2D7, CYP2E1, CYP2F1, CYP2J2, CYP2R1, CYP2S1,
CYP2U1, CYP2W1, CYP39A1, CYP46A1, CYP4F11, CYP4F12, CYP4F2, CYP4F22, CYP4F3, CYP4V2, CYP4X1, CYP51A1, CYP7B1, CYREN, CYRIA, CYRIB, CYS1, CYSRT1, CYSTM1, CYTH1, CYTH2, CYTH3, CYTH4, CYTL1, CYYR1,
CZIB, D2HGDH, DAAM1, DAAM2, DAB1, DAB2, DAB2IP, DACH2, DACT1, DACT2, DAD1, DAG1, DAGLA, DAGLB, DALRD3, DAO, DAP, DAP3, DAPK1, DAPK2, DAPK3, DARS1, DARS2, DAW1, DAXX,
DAZAP1, DAZAP2, DAZL, DBF4, DBI, DBN1, DBNDD1, DBNDD2, DBNL, DBP, DBR1, DBX2, DCAF1, DCAF11, DCAF12, DCAF12L2, DCAF13, DCAF15, DCAF16, DCAF17, DCAF4, DCAF5, DCAF6, DCAF7, DCAF8,
DCAKD, DCBLD1, DCBLD2, DCC, DCDC2, DCDC2C, DCHS1, DCHS2, DCK, DCLK1, DCLK2, DCLK3, DCLRE1A, DCLRE1B, DCLRE1C, DCP1A, DCP1B, DCP2, DCPH1, DCST2, DCTD, DCTN1, DCTN2, DCTN3, DCTN5,
DCTPP1, DCUN1D1, DCUN1D2, DCUN1D3, DCUN1D4, DCUN1D5, DCXR, DDA1, DDAH1, DDAH2, DDB1, DDB2, DDC, DDHD1, DDHD2, DDI2, DDIAS, DDIT3, DDIT4, DDIT4L, DDN, DDOST, DDR1, DDX1, DDX10,
DDX11, DDX17, DDX18, DDX19A, DDX19B, DDX21, DDX23, DDX24, DDX25, DDX27, DDX28, DDX31, DDX39A, DDX39B, DDX3X, DDX4, DDX41, DDX42, DDX43, DDX46, DDX47, DDX49, DDX5, DDX50, DDX51,
DDX52, DDX54, DDX55, DDX56, DDX59, DDX6, DDX60L, DEAF1, DECR1, DECR2, DEDD, DEDD2, DEF6, DEF8, DEFA4, DEGS1, DEGS2, DEK, DELE1, DENND11, DENND1A, DENND1B, DENND1C, DENND2A, DENND2B,
DENND2C, DENND2D, DENND3, DENND4A, DENND4B, DENND4C, DENND5A, DENND5B, DENND6A, DENND6B, DENR, DEPDC1, DEPDC1B, DEPDC4, DEPDC5, DEPDC7, DEPP1, DERA, DERL1, DERL2, DERL3, DERPC, DES, DESI1, DESI2,
DET1, DEUP1, DEXI, DFFB, DGAT1, DGAT2, DGCR2, DGCR6L, DGCR8, DGKA, DGKD, DGKE, DGKG, DGKH, DGKI, DGKQ, DGKZ, DGLUCY, DGUOK, DHCR24, DHCR7, DHDDS, DHDH, DHFR, DHFR2,
DHODH, DHPS, DHRS1, DHRS11, DHRS12, DHRS13, DHRS2, DHRS3, DHRS4, DHRS4L2, DHRS7, DHRSX, DHTKD1, DHX15, DHX29, DHX30, DHX32, DHX33, DHX34, DHX35, DHX36, DHX37, DHX38, DHX40, DHX57,
DHX58, DHX8, DHX9, DIABLO, DIAPH1, DIAPH2, DIAPH3, DICER1, DIDO1, DIMT1, DIO3, DIP2A, DIP2B, DIP2C, DIPK1A, DIPK1B, DIPK2A, DIRAS1, DIRAS2, DIRAS3, DIS3, DIS3L, DIS3L2, DISC1, DISP2,
DISP3, DIXDC1, DKC1, DKK1, DKK2, DKK3, DKKL1, DLAT, DLC1, DLD, DLEU1, DLEU7, DLG1, DLG2, DLG3, DLG4, DLG5, DLGAP1, DLGAP2, DLGAP3, DLGAP4, DLGAP5, DLK1, DLK2, DLL1,
DLL3, DLL4, DLST, DLX1, DLX2, DLX3, DLX4, DLX6, DMAC2, DMAC2L, DMAP1, DMBX1, DMC1, DMD, DMGDH, DMKN, DMPK, DMRT1, DMRT2, DMRT3, DMRTA2, DMRTB1, DMRTC2, DMTF1, DMTN,
DMWD, DMXL1, DMXL2, DNA2, DNAAF1, DNAAF10, DNAAF11, DNAAF19, DNAAF3, DNAAF4, DNAAF5, DNAAF6, DNAAF8, DNAAF9, DNAH1, DNAH10, DNAH11, DNAH14, DNAH17, DNAH2, DNAH3, DNAH7, DNAH8, DNAH9, DNAI1,
DNAI2, DNAI3, DNAI4, DNAI7, DNAJA1, DNAJA2, DNAJA3, DNAJA4, DNAJB1, DNAJB11, DNAJB12, DNAJB13, DNAJB14, DNAJB2, DNAJB4, DNAJB5, DNAJB6, DNAJB9, DNAJC1, DNAJC10, DNAJC11, DNAJC13, DNAJC14, DNAJC15, DNAJC17,
DNAJC18, DNAJC19, DNAJC2, DNAJC21, DNAJC22, DNAJC25, DNAJC25-GNG10, DNAJC27, DNAJC28, DNAJC3, DNAJC30, DNAJC4, DNAJC5, DNAJC5G, DNAJC6, DNAJC7, DNAL1, DNAL4, DNASE1, DNASE1L1, DNASE2, DND1, DNER, DNHD1, DNLZ,
DNM1, DNM1L, DNM2, DNM3, DNMBP, DNMT1, DNMT3A, DNMT3B, DNMT3L, DNPEP, DNTTIP1, DNTTIP2, DOC2A, DOC2B, DOCK1, DOCK10, DOCK11, DOCK2, DOCK3, DOCK4, DOCK5, DOCK6, DOCK7, DOCK8, DOCK9,
DOHH, DOK1, DOK4, DOK5, DOK6, DOK7, DOLK, DOLPP1, DONSON, DOP1A, DOP1B, DORIP1, DOT1L, DPAGT1, DPCD, DPEP1, DPEP3, DPF1, DPF2, DPF3, DPH1, DPH2, DPH3, DPH5, DPH6,
DPH7, DPM1, DPM2, DPM3, DPP3, DPP4, DPP6, DPP7, DPP8, DPP9, DPPA5, DPY19L1, DPY19L2, DPY19L3, DPY19L4, DPY30, DPYD, DPYS, DPYSL2, DPYSL3, DPYSL5, DR1, DRAM1, DRAM2, DRAP1,
DRAXIN, DRC1, DRC10, DRC11, DRC11L, DRC3, DRC4, DRC5, DRC7, DRC8, DRC9, DRD1, DRD2, DRD4, DRD5, DRG1, DRG2, DRGX, DROSHA, DSC2, DSC3, DSCAM, DSCAML1, DSCC1, DSE,
DSG2, DSN1, DSP, DST, DSTN, DSTYK, DTD1, DTD2, DTL, DTNA, DTNB, DTNBP1, DTWD1, DTWD2, DTX1, DTX2, DTX3, DTX3L, DTX4, DTYMK, DUOX1, DUOX2, DUOXA1, DUS1L, DUS2,
DUS3L, DUS4L, DUSP1, DUSP10, DUSP11, DUSP12, DUSP13B, DUSP14, DUSP15, DUSP16, DUSP18, DUSP2, DUSP22, DUSP23, DUSP26, DUSP28, DUSP3, DUSP4, DUSP5, DUSP6, DUSP7, DUSP8, DUSP9, DUT, DVL1,
DVL2, DVL3, DXO, DYDC1, DYDC2, DYM, DYNC1H1, DYNC1I1, DYNC1I2, DYNC1LI1, DYNC1LI2, DYNC2H1, DYNC2I1, DYNC2I2, DYNC2LI1, DYNLL1, DYNLL2, DYNLRB1, DYNLRB2, DYNLT1, DYNLT2, DYNLT2B, DYNLT3, DYNLT4, DYNLT5,
DYRK1A, DYRK1B, DYRK2, DYRK3, DYRK4, DYSF, DZANK1, DZIP1, DZIP1L, DZIP3, E2F1, E2F2, E2F3, E2F4, E2F5, E2F6, E2F7, E2F8, E4F1, EAF1, EAF2, EAPP, EARS2, EBAG9, EBF1,
EBF2, EBF3, EBF4, EBI3, EBNA1BP2, EBP, EBPL, ECD, ECE1, ECE2, ECEL1, ECH1, ECHDC1, ECHDC2, ECHDC3, ECHS1, ECI1, ECI2, ECPAS, ECRG4, ECSIT, ECT2, ECT2L, EDA, EDA2R,
EDARADD, EDC3, EDC4, EDEM1, EDEM2, EDEM3, EDF1, EDIL3, EDN2, EDN3, EDNRB, EDRF1, EEA1, EED, EEF1A1, EEF1A2, EEF1AKMT1, EEF1AKMT2, EEF1AKMT3, EEF1AKMT4, EEF1AKMT4-ECE2, EEF1B2, EEF1D, EEF1E1, EEF1E1-BLOC1S5
